Transcription factor: LCOR (ligand dependent nuclear receptor corepressor)
Species: Homo sapiens
Database: ChEA3 tissue library, brain
Content: genes co-expressed with the factor in samples of this tissue

Co-expressed genes (300):
NFIA, KMT2C, ZNF286A, BCL11A, PHIP, TMEM33, ALPK1, NFIB, RP11-359P18.5, BOD1P2, DPYSL2, RDH16, CSNK1A1, AF228730.13, STMN1, THUMPD1, CTD-2530H12.5, TCF4, GK2, MAP1B, ZNF451, BCL11B, FBXW4P1, USP3, EIF4EP1,
ETNK1, ACTR3BP3, SRGAP3, MTF2, RBBP6, MCOLN3, ADNP, ARID2, ANKRD10, ZNF570, ATP5PBP1, POTEC, CBX5, WTAP, AKR1B15, TNRC6B, SRSF6, LDHAL6CP, PTBP2, ZNF292, SOX11, EIF4E, SLC5A1, LCLAT1, TECRL,
BAG4, SYT14, ZNF124, EBF2, MRPL42, RP11-749H20.3, HTN1, TOR1AIP2, CHP1, SBNO1, GSTA8P, SYNE2, NXNL2, MTPAP, TBL1XR1, KLHL28, CASP14, NREP, TRA2A, CASP2, TRDMT1, TIGD1, PGAP1, PPP2R5E, DENND1B,
ACSM2A, TOB1, BIN2P1, NEUROD6, AGO3, NHSL1, PPIP5K2, THRAP3, EFCAB3, SLFN12L, GALR1, SMAD9, RP11-153M7.3, ZNF286B, CFAP69, EYS, CTD-2554C21.2, HTRA4, TUBA1A, UBE2G1, ACSM2B, HELB, MAPK1IP1L, CHD7, CREB5,
AKAP13, GADL1, TP53BP1, FOXG1, SRSF10, BAZ2B, RP11-307A17.2, SREK1, PDE6A, CREB1, CAPZA1, UBA6, SPATA6L, ASB3, SCART1, RO60, PAFAH1B2, SOX4, SLC22A25, SRSF3, NIBAN3, G6PC1, MIER1, UGT1A1, RP1-76C18.1,
INO80D, SLX4IP, CPN2, CXADR, SSBP2, CYSLTR1, FAM76A, TGFBR1, STRN3, TCF23, KAT6B, TMEM209, PTGR2, GCSAML, ACVR2A, OLA1P3, TRAPPC3L, EPGN, C1orf56, GTSF1, FCRL5, CNOT9, PARP15, SENP5, ORC4,
PTEN, SKIL, MOSPD2, SUGT1, C4BPB, ASB4, EYA3, MMS22L, KDM5B, DYNAP, RP11-455G16.1, DCLRE1C, JAKMIP2, INSL6, AP002962.1, INSR, DCX, PPP1CB, RUNX1T1, ZNF814, ZDHHC15, WNK3, TEX9, LSM12, H3-3B,
ZC3H11D, RASEF, CTCFL, EPPIN, SFT2D2, FAM117B, ARID4A, AL365202.1, MARCKS, TMEM182, TEX35, ZNF518B, RBM4, ZNF638, ARF6, ARHGAP15, C18orf54, GNAI3, ASTN2, RP11-286N22.8, TPH2, TSC22D2, XRRA1, HSD17B2, MARCHF6,
CCDC169, HTN3, PCMTD1, PATE4, PCDHA4, TLK1, KIR3DX1, RP4-635E18.9, GSG1, KLRD1, HDAC2, TIA1, CNOT1, SINHCAF, POGZ, TNFRSF9, PAN3, AGO1, XPR1, PPP6R3, AEBP2, RIMKLB, OCLN, SERPINA10, SSR1,
APOL4, RP11-484L7.2, DDX5, LINC02898, RP11-460G11.2, TMEM154, C6orf62, RP11-453N18.1, TMEM41B, MPPED2, TCAF2, USP37, STON2, RFX3, NUDT16L2P, ZNF471, THOC2, HCAR1, RP11-169L17.3, MORC4, MDM4, KCNE4, LCTL, PKD1L2, FSIP2,
SET, REXO1L1P, N4BP2, ENAH, DAAM1, ZNF891, TMEM236, SETBP1, IYD, ANP32E, RP11-386I23.1, OR4A14P, RP11-113D6.10, MLLT3, DNAJB7, KLF7, ST6GAL2, HAPSTR1, ZNF644, HNRNPA3P11, BACH2, VNN3P, LYL1, HDAC9, IKZF3,
DELEC1, CA5B, ADGRF1, TET2, TPRXL, BMS1P1, SRGAP1, CLN5, RP11-157L3.11, AC008072.1, SMC3, PIAS1, MCOLN2, RP11-203I2.2, ARID1B, AL023806.1, ZNF134, UGT2A1, METTL22, ANKLE1, RP11-44F14.1, SGPL1, MLLT11, DCUN1D4, NKTR
